Organism: Homo sapiens
Source: Rat Genome Database disease ontology annotations
Evidence codes: IAGP association of genotype and phenotype

Genes annotated directly (15):
- ATRX (ATRX chromatin remodeler): IAGP from ClinVar PMID:25741868
- EFEMP1 (EGF-like fibulin extracellular matrix protein 1): IAGP from ClinVar PMID:25741868
- NSD1 (nuclear receptor binding SET domain protein 1): IAGP from ClinVar PMID:15742365
- ARID2 (AT-rich interaction domain 2): IAGP from ClinVar
- AFG3L2 (AFG3 like matrix AAA peptidase subunit 2): IAGP from ClinVar PMID:20725928
- PTCH1 (patched 1): IAGP from ClinVar PMID:25637381
- SLC2A10 (solute carrier family 2 member 10): IAGP from ClinVar PMID:16550171; IAGP from ClinVar PMID:17935213
- LTBP4 (latent transforming growth factor beta binding protein 4): IAGP from ClinVar PMID:19836010; IAGP from ClinVar PMID:25741868
- SLC12A2 (solute carrier family 12 member 2): IAGP from ClinVar PMID:25741868
- MPO (myeloperoxidase): IAGP from ClinVar PMID:15108282
- PPRC1 (PPARG related coactivator 1): IAGP from ClinVar PMID:25741868
- CHD7 (chromodomain helicase DNA binding protein 7): IAGP from ClinVar PMID:18505430
- MORC2 (MORC family CW-type zinc finger 2): IAGP from ClinVar PMID:25741868
- SKIC3 (SKI3 subunit of superkiller complex): IAGP from ClinVar PMID:25741868
- KCNA1 (potassium voltage-gated channel subfamily A member 1): IAGP from ClinVar PMID:23349320

Further genes annotated to more specific terms (12):
- ENG (endoglin)
- GON7 (GON7 subunit of KEOPS complex)
- LAGE3 (L antigen family member 3)
- NUP107 (nucleoporin 107)
- NUP133 (nucleoporin 133)
- OSGEP (O-sialoglycoprotein endopeptidase)
- TP53RK (TP53 regulating kinase)
- TPRKB (TP53RK binding protein)
- WDR4 (WDR4 tRNA N7-guanosine methyltransferase non-catalytic subunit)
- WDR73 (WD repeat domain 73)
- YRDC (yrdC N6-threonylcarbamoyltransferase domain containing)
- ZNF592 (zinc finger protein 592)

Disease: hiatus hernia
STOMACH herniation located at or near the diaphragmatic opening for the ESOPHAGUS, the esophageal hiatus.
Identifier: DOID:12642
Synonyms: diaphragmatic - hiatus -hernia; esophageal hernia; esophageal hernias; hiatal hernia; Hiatal Hernias; Hiatus Hernias
Parent terms: is a stomach disease; is a Diaphragmatic Hernia
Child terms with annotated genes: Galloway-Mowat syndrome (12)
